GO term: deoxyribonucleoside monophosphate biosynthetic process
Species: Homo sapiens
Database: Gene Ontology annotations
Description: The chemical reactions and pathways resulting in the formation of a deoxyribonucleoside monophosphate, a compound consisting of a nucleobase linked to a deoxyribose sugar esterified with phosphate on the sugar.
Identifier: GO:0009157
Synonyms: deoxyribonucleoside monophosphate anabolism; deoxyribonucleoside monophosphate biosynthesis; deoxyribonucleoside monophosphate formation; deoxyribonucleoside monophosphate synthesis
Parent terms: is a nucleoside monophosphate biosynthetic process
Child terms with annotated genes: purine deoxyribonucleoside monophosphate biosynthetic process (4); pyrimidine deoxyribonucleoside monophosphate biosynthetic process (8)
Aspect: biological process
Evidence codes: IEA electronic annotation

Genes annotated directly (2):
- DCK (deoxycytidine kinase): involved in, IEA
- TK2 (thymidine kinase 2): involved in, IEA

Further genes annotated to more specific terms (10):
- TK1 (thymidine kinase 1)
- DGUOK (deoxyguanosine kinase)
- RRM1 (ribonucleotide reductase catalytic subunit M1)
- TYMS (thymidylate synthetase)
- RRM2 (ribonucleotide reductase regulatory subunit M2)
- DUT (deoxyuridine triphosphatase)
- Q6ZN92
- ADK (adenosine kinase)
- DCTD (dCMP deaminase)
- SHMT1 (serine hydroxymethyltransferase 1)
